SLC9A1
Homo sapiens, Harmonizome dataset Pathway Commons Protein-Protein Interactions

solute carrier family 9, subfamily A (NHE1, cation proton antiporter 1), member 1. This gene encodes a Na+/H+ antiporter that is a member of the solute carrier family 9. The encoded protein is a plasma membrane transporter that is expressed in the kidney and intestine. This protein plays a central role in regulating pH homeostasis, cell migration and cell volume. This protein may also be involved in tumor growth. [provided by RefSeq, Sep 2011] (NCBI Entrez Gene Database, 6548)

Link: http://www.ncbi.nlm.nih.gov/gene/6548
Set type: interacting protein
Association: protein-protein associations from low-throughput or high-throughput protein-protein interaction data
Measurement: association by data aggregation

Genes (45):
ARRB1, CAMK2A, MAP3K7, GRIN2A, DLG4, AKT1, NEFL, RPS6KA1, GRIN2B, MSN, GRIN2C, TNIK, ACTN2, EDNRA, CAMK2D, UBC, ROCK2, CHP2, MAPK11, EZR, EGFR, GRIN1, WNK1, RPS6KA6, CA2,
YWHAB, MDFI, GRIN2D, CAMK2G, MAPK1, AKAP9, YWHAZ, EGF, TESC, MAPK14, MAP4K4, ROCK1, CAMK2B, CHP1, EDN1, UBE2I, NEDD4, RDX, DAXX, CALM1
